# PD216398

Organism: Homo sapiens
Source: Probes & Drugs

Targets (5):
- HDAC4 (histone deacetylase 4): biochemical pActivity 7.04; cellular pActivity 7.72
- HDAC5 (histone deacetylase 5): biochemical pActivity 6.82
- HDAC7 (histone deacetylase 7): biochemical pActivity 6.82
- HDAC9 (histone deacetylase 9): biochemical pActivity 7.03
- VHL (von Hippel-Lindau tumor suppressor): cellular pActivity 8.74
